rRNA import into mitochondrion (GO:0035928)
Homo sapiens, miEAA, GO Annotations indirect mature

microRNAs (53):
hsa-miR-1915-3p, hsa-miR-938, hsa-miR-3157-3p, hsa-miR-5002-3p, hsa-miR-548b-3p, hsa-miR-6894-5p, hsa-miR-3135b, hsa-miR-6825-5p, hsa-miR-548at-5p, hsa-miR-4781-3p, hsa-miR-944, hsa-miR-7106-5p, hsa-miR-6741-3p, hsa-miR-31-3p, hsa-miR-374b-5p, hsa-miR-26b-5p, hsa-miR-765, hsa-miR-6744-5p, hsa-miR-6722-5p, hsa-miR-652-3p, hsa-miR-4423-5p, hsa-miR-6893-3p, hsa-miR-488-3p, hsa-miR-3155b, hsa-miR-4726-3p,
hsa-miR-6759-3p, hsa-miR-1304-3p, hsa-miR-1307-3p, hsa-let-7b-5p, hsa-miR-4638-5p, hsa-miR-3652, hsa-miR-4430, hsa-miR-484, hsa-miR-3155a, hsa-miR-370-3p, hsa-miR-136-5p, hsa-miR-3605-5p, hsa-miR-155-5p, hsa-miR-5681a, hsa-miR-874-3p, hsa-miR-4284, hsa-miR-4772-3p, hsa-miR-744-3p, hsa-miR-510-3p, hsa-miR-6501-5p, hsa-let-7d-5p, hsa-miR-6838-3p, hsa-miR-6886-3p, hsa-miR-6890-3p, hsa-miR-6764-5p,
hsa-miR-7977, hsa-miR-6840-3p, hsa-miR-374a-5p
